Organism: Schizosaccharomyces pombe
Source: Gene Ontology annotations
Aspect: molecular function
Evidence codes: IBA biological aspect of ancestor; IEA electronic annotation

Genes annotated directly (3):
- mtq1 (S-adenosylmethionine-dependent methyltransferase): enables, IBA
- fib1 (fibrillarin): enables, IEA
- mtq2 (eRF1 methyltransferase Mtq2): enables, IEA

Further genes annotated to more specific terms (1):
SPOM_SPBC4.02C

GO term: protein-glutamine N-methyltransferase activity
Catalysis of the reaction: L-glutaminyl-[protein] + S-adenosyl-L-methionine = N(5)-methyl-L-glutaminyl-[protein] + S-adenosyl-L-homocysteine + H+.
Identifier: GO:0036009
Synonyms: protein glutamine N-methylase activity; protein glutamine N-methyltransferase activity
Parent terms: is a N-methyltransferase activity; is a protein methyltransferase activity; is a S-adenosylmethionine-dependent methyltransferase activity
Child terms with annotated genes: peptide chain release factor N(5)-glutamine methyltransferase activity (2); histone H2AQ104 methyltransferase activity (2)
